Organism: Mus musculus
Source: miEAA, miRBase Seed family mature

microRNAs (1):
- mmu-miR-1904

microRNA set: UUCUGCU
